TRIB1
Homo sapiens, miEAA, NPInter mature

microRNAs (69):
hsa-miR-373-3p, hsa-miR-365a-3p, hsa-miR-130b-3p, hsa-miR-199a-3p, hsa-miR-629-3p, hsa-miR-2113, hsa-miR-409-5p, hsa-miR-100-3p, hsa-miR-514b-3p, hsa-miR-101-3p, hsa-miR-454-3p, hsa-miR-379-3p, hsa-miR-1244, hsa-miR-371a-3p, hsa-miR-524-3p, hsa-miR-1227-3p, hsa-miR-4500, hsa-miR-449b-3p, hsa-miR-520d-3p, hsa-miR-548m, hsa-miR-10b-3p, hsa-miR-34a-3p, hsa-miR-556-3p, hsa-miR-129-1-3p, hsa-miR-875-3p,
hsa-miR-301a-3p, hsa-miR-136-3p, hsa-miR-624-3p, hsa-miR-603, hsa-miR-33a-3p, hsa-miR-29a-3p, hsa-miR-616-3p, hsa-miR-449a, hsa-miR-938, hsa-miR-99b-3p, hsa-miR-365b-3p, hsa-miR-10a-3p, hsa-miR-4303, hsa-miR-494-3p, hsa-miR-506-3p, hsa-miR-301b-3p, hsa-miR-129-2-3p, hsa-miR-103b, hsa-miR-452-3p, hsa-miR-144-3p, hsa-miR-513c-5p, hsa-miR-1283, hsa-miR-548k, hsa-miR-99a-3p, hsa-miR-98-5p,
hsa-miR-888-3p, hsa-miR-935, hsa-miR-1278, hsa-miR-586, hsa-miR-34c-5p, hsa-miR-130a-3p, hsa-miR-4295, hsa-miR-202-3p, hsa-miR-199b-3p, hsa-miR-4458, hsa-miR-3666, hsa-miR-2116-3p, hsa-miR-3135a, hsa-miR-1294, hsa-miR-205-3p, hsa-miR-3145-3p, hsa-miR-221-3p, hsa-miR-214-3p, hsa-miR-4289
